Gene list: LINC01924
Species: Homo sapiens
Database: Enrichr library lncHUB lncRNA Co-Expression
Set type: genes whose expression correlates most with the named gene across public RNA-seq samples
Resource: https://amp.pharm.mssm.edu/lnchub/

Genes (100):
UHMK1, PIK3C2G, OXCT1, CLNK, LIN7A, LRRC9, CNTNAP5, SPATC1, INPP4B, STPG2, COMMD1, ZNF431, DGKI, GPRIN3, ERP27, FYB2, TNFRSF17, ZNF91, ATP10D, KIAA1328, STAP1, PLCZ1, TEX12, SPMIP7, CLDN8,
UNC13C, PDE4D, MINDY2, TMEM33, HEPACAM2, TBC1D1, ACSS3, SPMIP2, CD83, TSPAN5, SYNJ2BP, CR1L, HS6ST3, PICALM, TRIM2, TMEM116, ZDHHC23, MSH4, ARL6, MAN2A1, MPP1, ELOA2, SLC40A1, CCDC144A, TRIM42,
CDH7, APOOL, UBE2Q2P16, SLC16A7, MOB1B, TFCP2L1, KRABD5, SLC5A3, PPM1A, NFAT5, FAM24A, PPARGC1A, NLRP11, ELOA3DP, TMEM161B, ZNF208, LOC107983987, SMIM34, CD79B, ELOA3BP, OR1L8, SCAMP1, HMHB1, NCR3LG1, EXPH5,
RNF152, YAF2, SCIN, ZNF99, REDIC1, THSD7A, TRMT9B, AP5M1, LARP4, TAS2R13, IL4, ATP6V1A, ZNF728, PPM1L, ATP6V0D2, CUL5, SYT10, ZNF493, ACAT1, FNIP2, OR1B1, SNX13, SIM1, PLCL2, ZYG11B
